Organism: Gallus gallus
Source: Gene Ontology annotations
Aspect: biological process
Evidence codes: IEA electronic annotation; ISS sequence or structural similarity

Genes annotated directly (2):
- MYOG (myogenin): involved in, IEA; ISS
- CFLAR (CASP8 and FADD like apoptosis regulator): involved in, IEA

Further genes annotated to more specific terms (5):
- EPHB1 (EPH receptor B1)
- FGF2 (fibroblast growth factor 2)
- GPC1 (glypican 1)
- MSTN (myostatin)
- SDC4 (syndecan 4)

GO term: regulation of skeletal muscle satellite cell proliferation
Any process that modulates the frequency, rate or extent of skeletal muscle satellite cell proliferation.
Identifier: GO:0014842
Parent terms: is a regulation of skeletal muscle cell proliferation
Regulates: regulates skeletal muscle satellite cell proliferation
Child terms with annotated genes: growth factor dependent regulation of skeletal muscle satellite cell proliferation (1); negative regulation of skeletal muscle satellite cell proliferation (4); positive regulation of skeletal muscle satellite cell proliferation (1)
